Organism: Xenopus tropicalis
Source: Gene Ontology annotations
Aspect: molecular function
Evidence codes: IBA biological aspect of ancestor; IEA electronic annotation

Genes annotated directly (2):
- mettl2a (methyltransferase 2A, tRNA N3-cytidine): enables, IBA
- mettl6 (methyltransferase 6, tRNA N3-cytidine): enables, IEA

GO term: tRNA (cytidine-N3)-methyltransferase activity
Catalysis of the reaction: a cytidine in tRNA + S-adenosyl-L-methionine = an N3-methylcytidine in tRNA + H+ + S-adenosyl-L-homocysteine.
Identifier: GO:0052735
Synonyms: S-adenosyl-L-methionine:tRNA (cytosine-3-)-methyltransferase activity; S-adenosyl-L-methionine:tRNA cytosine-3-methyltransferase activity; transfer ribonucleate cytosine 3-methyltransferase activity; tRNA (cytidine-3-)-methyltransferase activity; tRNA (cytosine 3)-methyltransferase activity; tRNA (cytosine-3-)-methyltransferase activity
Parent terms: is a tRNA (cytidine) methyltransferase activity
